trigeminal nerve development (GO:0021559)
Danio rerio, FishEnrichr library GO Biological Process GeneRIF

Set type: genes linked to the term through PubMed papers that mention both

Genes (9):
192346, ackr3a, cxcl12a, her4.2, irx4a, klf6a, klf7a, robo2, trpv1
